Gene list: PLS1
Species: Homo sapiens
Database: Enrichr library BioPlex 2017
Set type: proteins that physically interact with the named protein or belong to its complex
Resource: http://bioplex.hms.harvard.edu/

Genes (31):
CDK13, CNPPD1, CRACR2A, CRHBP, DDRGK1, FCGR2A, FKBPL, FSD1, FYTTD1, GALK2, GSTM3, LCP1, LINC02908, LIPG, METTL6, MTMR14, NFKBIA, NKD2, OR10H3, PDIA6, PLS3, PRPS1, QTRT1, RCAN3, RWDD2B,
SERPINB5, SLC25A32, SNRNP27, SPRY2, TIMCC, USP47
